# Gamma (PP) cells

Organism: Homo sapiens
Source: PanglaoDB
Organ: Pancreas
Germ layer: Endoderm

Canonical markers (29):
ABCC9, APOBEC2, AQP3, ARX, CARTPT, CHN2, CMTM8, EGR3, ENTPD2, ETV1, FGB, FXYD2, GPC5-AS1, ISL1, LMO3, MEIS1, NEUROD1, PAX6, PPY, PPY2P, PTGFR, PXK, SCGB2A1, SCGN, SEMA3E,
SERTM1, SLITRK6, THSD7A, ZNF503
